Gene list: GOBP_REGULATION_OF_CORTICOTROPIN_SECRETION
Species: Homo sapiens
Database: MSigDB 2026.2.Hs, GO biological process
Description: regulation of corticotropin secretion
Exact source: GO:0051459

Members (8):
GHRL, CRH, RAB8B, ECRG4, CRHBP, CRHR1, CRHR2, UCN
